Organism: Danio rerio
Source: Alliance of Genome Resources curated wild-type expression
Aspect: zebrafish anatomy

Genes expressed here (3):
- col8a1a (collagen, type VIII, alpha 1a): (Hatching:Long-pec, RNA in situ) PMID:24333517
- efemp1 (EGF-like fibulin extracellular matrix protein 1): (Hatching:Long-pec, RNA in situ) PMID:38200805
- otos2 (otospiralin 2): (Pharyngula:Prim-5, RNA in situ) PMID:31838648

Structure: notochord inner cell
Structural cell of notochord that contain one large fluid-filled intracellular vacuole that occupies most of the cell volume.
Identifier: ZFA:0005746
Synonyms: chordocytes
Parent terms: is a anatomical entity; is a structural cell; part of notochord
